bone remodeling (GO:0046849)
Mus musculus, miEAA, GO Annotations indirect mature

microRNAs (46):
mmu-miR-324-3p, mmu-miR-466e-5p, mmu-miR-144-3p, mmu-miR-155-5p, mmu-miR-183-5p, mmu-miR-466l-5p, mmu-miR-466d-5p, mmu-miR-5101, mmu-miR-124-3p, mmu-miR-125a-5p, mmu-miR-466i-5p, mmu-miR-1187, mmu-miR-466o-3p, mmu-miR-1192, mmu-miR-15a-5p, mmu-miR-467f, mmu-miR-669f-3p, mmu-miR-495-3p, mmu-miR-7b-5p, mmu-miR-669c-3p, mmu-miR-329-3p, mmu-miR-340-5p, mmu-miR-146a-3p, mmu-miR-466q, mmu-miR-466k,
mmu-miR-205-5p, mmu-miR-297a-5p, mmu-miR-222-3p, mmu-miR-425-5p, mmu-miR-223-3p, mmu-miR-466p-5p, mmu-miR-30e-5p, mmu-miR-466a-5p, mmu-miR-206-3p, mmu-miR-344-3p, mmu-miR-709, mmu-miR-146a-5p, mmu-miR-19b-3p, mmu-miR-34b-5p, mmu-miR-1a-3p, mmu-miR-466f-3p, mmu-miR-155-3p, mmu-miR-466m-3p, mmu-miR-181a-5p, mmu-miR-362-3p, mmu-miR-19a-3p
